Organism: Mus musculus
Source: MSigDB 2026.2.Mm, GO biological process

Members (7):
- Ada (adenosine deaminase)
- Dctpp1 (dCTP pyrophosphatase 1)
- Dut (deoxyuridine triphosphatase)
- Itpa (inosine triphosphatase (nucleoside triphosphate pyrophosphatase))
- Nudt15 (nudix hydrolase 15)
- Nudt16 (nudix hydrolase 16)
- Samhd1 (SAM domain and HD domain, 1)

Gene set: GOBP_DEOXYRIBONUCLEOSIDE_TRIPHOSPHATE_CATABOLIC_PROCESS
deoxyribonucleoside triphosphate catabolic process
Exact source: GO:0009204
